Organism: Homo sapiens
Source: ChEA3 tissue library, muscle
Content: genes co-expressed with the factor in samples of this tissue

Co-expressed genes (300):
KLF16 SLC35C1 RAB35 GNAI2 RAB5C ARHGDIA RHOG GAS2L1 TMEM214 SLC35B2 CANT1 MGAT1 UBE2Z SH3GL1 SLC52A2 C11orf24 YIPF3 SYDE1 TPD52L2 IMPDH1 BAX GNB2 ZYX PI4K2A SLC10A3
CDR2L TRIP6 SPATA2L TMEM115 STX5 PPP1R18 SLC25A22 SIRT6 SLC75A1 PRAF2 MYDGF MARVELD1 KDELR1 RAB34 RNH1 SEC61A1 YKT6 LMF2 SDF4 AP2M1 RPUSD1 NCDN GNA12 TFE3 SLC38A12
SHKBP1 GRINA ELOVL1 GMPPA RAB11FIP5 DAP NCLN PGLS EFEMP2 DCTD CD151 HM13 RCE1 TMED9 SLC39A13 VKORC1 SLC35A2 RGS19 MFSD12 RIC8A FAM174C GFUS TMEM184B ACD TRAF7
RRAS SNX17 LRRC8A TSPO RELA CHMP1A IKBKG SLC9A1 SHC1 CCDC137 AP2A1 DPM2 LRRC42 TMEM256-PLSCR3 CORO1B CIB1 SCAMP2 MMP17 TRMT61A BET1L TSEN34 EMP3 PLOD3 POFUT2 SF3B4
GORASP2 WIPI2 B3GAT3 RBCK1 CHPF2 MYD88 ARFIP2 ARPC1B FBXW9 NACC1 CDC42EP1 REEP4 BORCS8-MEF2B WDR46 RHOC LDOC1 ARF3 PMM1 P4HB SMPD2 ALG2 RUSF1 YIF1B FXYD5 TRADD
SLC1A5 TOR1A CLTA ZNF598 CREB3 CERCAM TM9SF1 AMPD2 C17orf100 GPR108 MBOAT7 SCAMP4 SHISA5 VAT1 ARPC4 MPG SLC39A7 CFAP184 ABL1 MAPK7 DOK1 RER1 KLHL17 CD99 TAGLN2
KIF3C RNPEP TLCD1 TRPV4 LRRC59 SRXN1 RPS6KA4 KXD1 WDR1 TSPAN4 ZBTB9 SLC61A1 KCTD5 RASSF1 SH3BGRL3 COTL1 JOSD2 TLCD3A PFN1 NAT9 FKBP1A ALG1 PUSL1 RNF26 ZNF581
STX10 PRR7 ADISSP TAX1BP3 FNDC4 MTHFD1L GNB1 CAPNS1 OTUD5 GBA1 ACOT7 CFL1 RCN3 SLC35H1 PRELID1 MTX1 ZDHHC8 DNAJC5 TOX2 MOSPD3 SCARF2 DOLK TRIM26 BLOC1S4 PHF23
NSMF RABAC1 LOXL1 RAB13 CAPN5 NUDT18 COPE TMEM222 TNFRSF1A AP2S1 ARSA RELL2 CEP170B ATOSB SLC25A1 MED15 SND1 CLEC11A PRKCSH AP1S1 NAGLU SLC29A3 TBC1D10A APRT SURF4
TOR4A SPRYD3 PTMS SIRT7 SIGMAR1 CLPTM1L EXOSC4 NAB2 PHLDA2 PIAS3 CYB5R3 NDOR1 TMEM54 BRMS1 CDR2 EHD2 APMAP CLSTN1 VASP MAN1B1 G6PD CHPF MOGS DGKQ MGAT4B
NADK GUK1 GPX1 SLC39A1 ATG13 KTI12 TFG ALG3 CDC42EP2 MTCH1 RPL28 MANBAL HDAC7 PCNX3 SMOX ZFPL1 WIZ PES1 CAVIN3 MAPK3 UBE2I GPR176 PXDC1 TM2D2 XPO6
DRAP1 CERS2 HPS1 ASPHD1 PLBD2 YIF1A DDA1 KDELR2 SLC38A10 PRR13 METRNL USB1 ASL YIPF2 CAPN1 LARP6 ITPA TRAPPC14 ARFGAP1 P3H3 GRN BASP1 PEPD U2AF2 ERGIC1

Transcription factor: SNAPC2 (small nuclear RNA activating complex polypeptide 2)
